Organism: Homo sapiens
Source: miEAA, NPInter mature

microRNAs (19):
- hsa-miR-603
- hsa-miR-29c-3p
- hsa-miR-29b-2-5p
- hsa-miR-18a-3p
- hsa-miR-942-5p
- hsa-miR-2355-5p
- hsa-miR-3167
- hsa-miR-196a-3p
- hsa-miR-205-3p
- hsa-miR-106a-3p
- hsa-miR-1208
- hsa-miR-1258
- hsa-miR-1224-3p
- hsa-miR-1207-3p
- hsa-miR-874-3p
- hsa-miR-876-5p
- hsa-miR-130a-3p
- hsa-miR-4295
- hsa-miR-98-5p

microRNA set: ERCC5
